# TRIM10

Organism: Homo sapiens
Source: miEAA, miRTarBase mature

microRNAs (40):
hsa-miR-4762-5p hsa-miR-591 hsa-miR-4426 hsa-miR-6886-3p hsa-miR-3671 hsa-miR-4256 hsa-miR-4695-3p hsa-miR-345-5p hsa-miR-371b-3p hsa-miR-4762-3p hsa-miR-617 hsa-miR-103a-2-5p hsa-miR-199b-5p hsa-miR-6815-3p hsa-miR-4647 hsa-miR-4726-3p hsa-miR-6883-3p hsa-miR-607 hsa-miR-454-5p hsa-miR-6740-3p hsa-miR-4768-5p hsa-miR-3151-3p hsa-miR-627-3p hsa-miR-5006-3p hsa-miR-3192-3p
hsa-miR-6809-3p hsa-miR-4755-5p hsa-miR-4684-5p hsa-miR-6505-3p hsa-miR-1825 hsa-miR-4446-5p hsa-miR-6875-3p hsa-miR-329-5p hsa-miR-3182 hsa-miR-199a-5p hsa-miR-4662b hsa-miR-6833-3p hsa-miR-938 hsa-miR-4778-3p hsa-miR-657
